tamoxifen
Homo sapiens, Probes & Drugs

Targets (115):
- ABCB1 (ATP binding cassette subfamily B member 1): biochemical pActivity 7.0; cellular pActivity 4.54
- ABCB11 (ATP binding cassette subfamily B member 11): cellular pActivity 4.72
- ADORA1 (adenosine A1 receptor): cellular pActivity 4.74
- ADORA2A (adenosine A2a receptor): cellular pActivity 5.28
- ADORA3 (adenosine A3 receptor): biochemical pActivity 4.85; cellular pActivity 5.56
- ADRA1A (adrenoceptor alpha 1A): biochemical pActivity 4.86
- ADRA1D (adrenoceptor alpha 1D): cellular pActivity 5.46
- ADRA2A (adrenoceptor alpha 2A): cellular pActivity 5.92
- ADRA2B (adrenoceptor alpha 2B): cellular pActivity 5.62
- ADRB1 (adrenoceptor beta 1): biochemical pActivity 4.75; cellular pActivity 4.88
- ADRB2 (adrenoceptor beta 2): biochemical pActivity 4.87
- ADRB3 (adrenoceptor beta 3): biochemical pActivity 5.18; cellular pActivity 5.18
- ALDH1A1 (aldehyde dehydrogenase 1 family member A1): biochemical pActivity 4.65
- AMPC: biochemical pActivity 5.3
- AOX1 (aldehyde oxidase 1): biochemical pActivity 4.01
- AR (androgen receptor): antagonist; biochemical pActivity 4.86
- BDKRB2 (bradykinin receptor B2): biochemical pActivity 4.8
- BLM (BLM RecQ like helicase): biochemical pActivity 6.5
- CCKBR (cholecystokinin B receptor): biochemical pActivity 4.58
- CHRM1 (cholinergic receptor muscarinic 1): cellular pActivity 5.86
- CHRM2 (cholinergic receptor muscarinic 2): cellular pActivity 5.34
- CHRM3 (cholinergic receptor muscarinic 3): cellular pActivity 5.86
- CHRM4 (cholinergic receptor muscarinic 4): cellular pActivity 5.74
- CHRM5 (cholinergic receptor muscarinic 5): cellular pActivity 5.66
- CNR1 (cannabinoid receptor 1): cellular pActivity 4.96
- CYP1A2 (cytochrome P450 family 1 subfamily A member 2): biochemical pActivity 4.45
- CYP2B6 (cytochrome P450 family 2 subfamily B member 6): biochemical pActivity 6.05
- CYP2C19 (cytochrome P450 family 2 subfamily C member 19): biochemical pActivity 5.0
- CYP2C8 (cytochrome P450 family 2 subfamily C member 8): biochemical pActivity 4.84
- CYP2C9 (cytochrome P450 family 2 subfamily C member 9): biochemical pActivity 4.5
- CYP2D6 (cytochrome P450 family 2 subfamily D member 6 (gene/pseudogene)): biochemical pActivity 4.86
- CYP3A4 (cytochrome P450 family 3 subfamily A member 4): biochemical pActivity 4.9
- DHCR7 (7-dehydrocholesterol reductase): biochemical pActivity 8.46
- DRD1 (dopamine receptor D1): cellular pActivity 5.22
- DRD2 (dopamine receptor D2): biochemical pActivity 5.5; cellular pActivity 5.1
- DRD3 (dopamine receptor D3): biochemical pActivity 5.54; cellular pActivity 6.2
- DRD4 (dopamine receptor D4): cellular pActivity 5.18
- EBP (EBP cholestenol delta-isomerase): biochemical pActivity 8.46
- EBPL (EBP like): biochemical pActivity 8.55
- EGFR (epidermal growth factor receptor): cellular pActivity 5.45
- ERBB2 (erb-b2 receptor tyrosine kinase 2): cellular pActivity 5.53
- ESR1 (estrogen receptor 1): agonist, antagonist, modulator; biochemical pActivity 7.81; cellular pActivity 6.3; drug target
- ESR2 (estrogen receptor 2): agonist, antagonist; biochemical pActivity 7.16; cellular pActivity 6.28
- ESRRA (estrogen related receptor alpha): cellular pActivity 6.7
- ESRRG (estrogen related receptor gamma): binding agent; biochemical pActivity 7.21
- FFP: biochemical pActivity 4.31
- FTL (ferritin light chain): biochemical pActivity 4.6
- FYN (FYN proto-oncogene, Src family tyrosine kinase): cellular pActivity 5.92
- GBA1 (glucosylceramidase beta 1): biochemical pActivity 5.6
- GHSR (growth hormone secretagogue receptor): biochemical pActivity 4.5
- GMNN (geminin DNA replication inhibitor): biochemical pActivity 4.75
- GPER1 (G protein-coupled estrogen receptor 1): agonist; biochemical pActivity 6.0
- HIF1A (hypoxia inducible factor 1 subunit alpha): biochemical pActivity 4.5
- HRH2 (histamine receptor H2): biochemical pActivity 5.76; cellular pActivity 5.03
- HSD17B10 (hydroxysteroid 17-beta dehydrogenase 10): biochemical pActivity 4.4
- HTR1A (5-hydroxytryptamine receptor 1A): cellular pActivity 5.04
- HTR2A (5-hydroxytryptamine receptor 2A): biochemical pActivity 5.5; cellular pActivity 5.59
- HTR2B (5-hydroxytryptamine receptor 2B): biochemical pActivity 6.05; cellular pActivity 5.78
- HTR2C (5-hydroxytryptamine receptor 2C): biochemical pActivity 5.16; cellular pActivity 6.48
- HTR6 (5-hydroxytryptamine receptor 6): cellular pActivity 5.91
- HTT (huntingtin): biochemical pActivity 4.45
- KCNH2 (potassium voltage-gated channel subfamily H member 2): inhibitor; biochemical pActivity 5.88; cellular pActivity 6.06
- KCNH6 (potassium voltage-gated channel subfamily H member 6): biochemical pActivity 5.82
- KDM4E (lysine demethylase 4E): biochemical pActivity 4.65
- KMT2A (lysine methyltransferase 2A): biochemical pActivity 4.85
- L3MBTL1 (L3MBTL histone methyl-lysine binding protein 1): biochemical pActivity 4.4
- LCK (LCK proto-oncogene, Src family tyrosine kinase): cellular pActivity 5.09
- LEF: biochemical pActivity 4.5
- LMNA (lamin A/C): biochemical pActivity 4.88
- LUXR: biochemical pActivity 4.4
- MAPK1 (mitogen-activated protein kinase 1): biochemical pActivity 4.9
- MAPK8 (mitogen-activated protein kinase 8): modulator
- MAPT (microtubule associated protein tau): biochemical pActivity 4.75
- MC3R (melanocortin 3 receptor): biochemical pActivity 5.08; cellular pActivity 4.73
- MC4R (melanocortin 4 receptor): biochemical pActivity 4.98; cellular pActivity 4.53
- MC5R (melanocortin 5 receptor): cellular pActivity 4.59
- MEN1 (menin 1): biochemical pActivity 4.85
- MTOR (mechanistic target of rapamycin kinase): cellular pActivity 4.73
- NFKB1 (nuclear factor kappa B subunit 1): biochemical pActivity 4.95
- NFO: biochemical pActivity 4.35
- NPY1R (neuropeptide Y receptor Y1): biochemical pActivity 4.67
- NR1I2 (nuclear receptor subfamily 1 group I member 2): agonist; biochemical pActivity 5.01
- NR3C1 (nuclear receptor subfamily 3 group C member 1): biochemical pActivity 5.02
- OPRD1 (opioid receptor delta 1): cellular pActivity 5.11
- OPRK1 (opioid receptor kappa 1): biochemical pActivity 5.07; cellular pActivity 5.0
- OPRM1 (opioid receptor mu 1): cellular pActivity 4.95
- PGR (progesterone receptor): biochemical pActivity 5.14
- PMP22 (peripheral myelin protein 22): biochemical pActivity 4.52
- PPP3CA (protein phosphatase 3 catalytic subunit alpha): biochemical pActivity 4.51
- PRKCA (protein kinase C alpha): biochemical pActivity 6.0; cellular pActivity 4.7
- PRKCB (protein kinase C beta): biochemical pActivity 6.0; cellular pActivity 4.7
- PRKCD (protein kinase C delta): biochemical pActivity 6.0; cellular pActivity 4.7
- PRKCE (protein kinase C epsilon): biochemical pActivity 6.0; cellular pActivity 4.7
- PRKCG (protein kinase C gamma): biochemical pActivity 6.0; cellular pActivity 4.7
- PRKCH (protein kinase C eta): biochemical pActivity 6.0; cellular pActivity 4.7
- PRKCI (protein kinase C iota): biochemical pActivity 6.0; cellular pActivity 4.7
- PRKCQ (protein kinase C theta): biochemical pActivity 6.0; cellular pActivity 4.7
- PRKCZ (protein kinase C zeta): biochemical pActivity 6.0; cellular pActivity 4.7
- PRKD1 (protein kinase D1): biochemical pActivity 6.0; cellular pActivity 4.7
- PRKD3 (protein kinase D3): biochemical pActivity 6.0; cellular pActivity 4.7
- PTGS1 (prostaglandin-endoperoxide synthase 1): cellular pActivity 5.36
- REP: biochemical pActivity 4.03
- RORC (RAR related orphan receptor C): biochemical pActivity 4.7
- SHBG (sex hormone binding globulin): inducer
- SIGMAR1 (sigma receptor chaperone 1): biochemical pActivity 7.46; cellular pActivity 7.87
- SKA: biochemical pActivity 5.21
- SLC6A2 (solute carrier family 6 member 2): biochemical pActivity 5.05; cellular pActivity 5.84
- SLC6A3 (solute carrier family 6 member 3): biochemical pActivity 4.91; cellular pActivity 5.78
- SLC6A4 (solute carrier family 6 member 4): biochemical pActivity 4.87; cellular pActivity 5.77
- TACR1 (tachykinin receptor 1): cellular pActivity 4.94
- TACR2 (tachykinin receptor 2): cellular pActivity 5.67
- TBXAS1 (thromboxane A synthase 1): cellular pActivity 6.04
- THPO (thrombopoietin): biochemical pActivity 5.0
- TP53 (tumor protein p53): biochemical pActivity 4.65
- TSHR (thyroid stimulating hormone receptor): biochemical pActivity 4.8
